microRNA set: mir-874
Species: Rattus norvegicus
Database: miEAA, miRBase Family precursor

microRNAs (1):
- rno-mir-874
